GO term: leukocyte migration
Species: Sus scrofa
Database: Gene Ontology annotations
Description: The movement of a leukocyte within or between different tissues and organs of the body.
Identifier: GO:0050900
Synonyms: immune cell migration; immune cell trafficking; leucocyte migration; leucocyte trafficking; leukocyte trafficking
Parent terms: is a immune system process; is a cell migration
Child terms with annotated genes: leukocyte migration involved in inflammatory response (7); leukocyte chemotaxis (74); cellular extravasation (22); diapedesis (2); mononuclear cell migration (51); myeloid leukocyte migration (64)
Aspect: biological process
Evidence codes: IBA biological aspect of ancestor; IEA electronic annotation

Genes annotated directly (4):
- ANKRD22 (ankyrin repeat domain 22): involved in, IBA
- ITGA7 (integrin subunit alpha 7): involved in, IBA
- ITGA3 (integrin subunit alpha 3): involved in, IBA
- ITGB7 (integrin subunit beta 7): involved in, IBA; IEA

Genes annotated directly: involved in, IEA (6):
- ADD2 (adducin 2)
- AIMP1 (aminoacyl tRNA synthetase complex interacting multifunctional protein 1)
- F2RL1 (F2R like trypsin receptor 1)
- FOXJ1 (forkhead box J1)
- ICAM1 (intercellular adhesion molecule 1)
- SELL (selectin L)

Further genes annotated to more specific terms (108):
- CCR6 (C-C motif chemokine receptor 6)
- MDK (midkine)
- GPR183 (G protein-coupled receptor 183)
- CADM1 (cell adhesion molecule 1)
- LOC100520680 (platelet factor 4)
- CCL19 (C-C motif chemokine ligand 19)
- JAM2 (junctional adhesion molecule 2)
- EDN2 (endothelin 2)
- CXCL9 (C-X-C motif chemokine ligand 9)
- GP2 (glycoprotein 2)
- AMCF-II (alveolar macrophage-derived chemotactic factor-II)
- PRTN3 (proteinase 3)
- SBDS (SBDS ribosome maturation factor)
- TRPM2 (transient receptor potential cation channel subfamily M member 2)
- CXCL10 (C-X-C motif chemokine ligand 10)
- PLA2G1B (phospholipase A2 group IB)
- TNFSF11 (TNF superfamily member 11)
- TGFB2 (transforming growth factor beta 2)
- PPIA (peptidylprolyl isomerase A)
- PPBP (pro-platelet basic protein)
- CKLF (chemokine like factor)
- CCR1 (C-C motif chemokine receptor 1)
- SCG2 (secretogranin II)
- SLC12A2 (solute carrier family 12 member 2)
- GBF1 (golgi brefeldin A resistant guanine nucleotide exchange factor 1)
- CXCL11 (C-X-C motif chemokine ligand 11)
- JAML (junction adhesion molecule like)
- FLT1 (fms related receptor tyrosine kinase 1)
- JAM3 (junctional adhesion molecule 3)
- CXCL8 (C-X-C motif chemokine ligand 8)
- MSMP (microseminoprotein, prostate associated)
- GPR15LG (G protein-coupled receptor 15 ligand)
- ELANE (elastase, neutrophil expressed)
- EDNRB (endothelin receptor type B)
- MSN (moesin)
- CYP7B1 (cytochrome P450 family 7 subfamily B member 1)
- CCL8 (chemokine (C-C motif) ligand 8)
- WNK1 (WNK lysine deficient protein kinase 1)
- GPR25 (G protein-coupled receptor 25)
- IRAK4 (interleukin 1 receptor associated kinase 4)
- CCL25 (C-C motif chemokine ligand 25)
- CX3CR1 (C-X3-C motif chemokine receptor 1)
- CCL2 (chemokine (C-C motif) ligand 2)
- LOC100515345 (C-X-C chemokine receptor type 2)
- A0A8W4F6C3
- AZU1 (azurocidin 1)
- TAFA4 (TAFA chemokine like family member 4)
- GPR35 (G protein-coupled receptor 35)
- LOC100737180 (C-X-C motif chemokine 17)
- CCL5 (C-C motif chemokine ligand 5)
- A0A287BFR1
- FER (FER tyrosine kinase)
- PPIB (peptidylprolyl isomerase B)
- A0A8W4FHP1
- XCL1 (chemokine (C motif) ligand 1)
- CCL16 (C-C motif chemokine ligand 16)
- CCL27 (C-C motif chemokine ligand 27)
- SYK (spleen associated tyrosine kinase)
- CXCL13 (C-X-C motif chemokine ligand 13)
- EMP2 (epithelial membrane protein 2)
- LOC110260995 (C-X-C motif chemokine 17-like)
- GAS6 (growth arrest specific 6)
- LOC102166402 (Xg glycoprotein (Xg blood group))
- TNF (tumor necrosis factor)
- LOC100525396 (growth-regulated protein homolog gamma-like)
- GCNT1 (glucosaminyl (N-acetyl) transferase 1)
- DPEP1 (dipeptidase 1)
- TRPM4 (transient receptor potential cation channel subfamily M member 4)
- S1PR1 (sphingosine-1-phosphate receptor 1)
- CCL3L1 (chemokine (C-C motif) ligand 3-like 1)
- CHGA (chromogranin A)
- F11R (F11 receptor)
- ITGB2 (integrin subunit beta 2)
- CXCL16 (C-X-C motif chemokine ligand 16)
- NINJ1 (ninjurin 1)
- CCL11 (chemokine (C-C motif) ligand 11)
- S100A9 (S100 calcium binding protein A9)
- FUT4 (fucosyltransferase 4)
- LOC100124654 (C-X-C chemokine receptor type 2)
- VCAM1 (vascular cell adhesion molecule 1)
- PODXL2 (podocalyxin like 2)
- SELP (selectin P)
- S100A8 (S100 calcium binding protein A8)
- ITGB1 (integrin subunit beta 1)
- PDGFB (platelet derived growth factor subunit B)
- CXADR (CXADR Ig-like cell adhesion molecule)
- CH25H (cholesterol 25-hydroxylase)
- GPR15 (G protein-coupled receptor 15)
- PECAM1 (platelet and endothelial cell adhesion molecule 1)
- CCL26 (C-C motif chemokine ligand 26)
- PTN (pleiotrophin)
- ALOX5 (arachidonate 5-lipoxygenase)
- UMOD (uromodulin)
- SELE (selectin E)
- ARTN (artemin)
- GATA3 (GATA binding protein 3)
- K7GLG1
- CCL4 (C-C motif chemokine ligand 4)
- ANXA1 (annexin A1)
- ITGAL (integrin subunit alpha L)
- HSD3B7 (hydroxy-delta-5-steroid dehydrogenase, 3 beta- and steroid delta-isomerase 7)
- PIKFYVE (phosphoinositide kinase, FYVE-type zinc finger containing)
- EPS8 (EGFR pathway substrate 8, signaling adaptor)
- TBX21 (T-box transcription factor 21)
- PTPRO (protein tyrosine phosphatase receptor type O)
- CCR2 (C-C motif chemokine receptor 2)
- CCL22 (C-C motif chemokine ligand 22)
- CXCL2 (chemokine (C-X-C motif) ligand 2)
